Organism: Gallus gallus
Source: Gene Ontology annotations (part 1 of 2)
Aspect: cellular component
Further genes annotated only to more specific terms: 683
Evidence codes: EXP inferred from experiment; IBA biological aspect of ancestor; IC inferred by curator; IDA direct assay; IEA electronic annotation; IMP mutant phenotype; ISA sequence alignment; ISS sequence or structural similarity; TAS traceable author statement

Genes annotated directly (122):
- A0A8V1A9M9: colocalizes with, IEA
- ACTR6 (ARP6 actin-related protein 6 homolog): located in, IDA PMID:16487625; IEA
- ANKRD1 (ankyrin repeat domain 1): is active in, IBA | located in, IDA (exists during myoblast proliferation; part of skeletal muscle myoblast) PMID:24644428; IEA
- BASP1 (brain abundant membrane attached signal protein 1): is active in, IBA | located in, IDA PMID:19297618; IDA PMID:2148567; IEA
- BCL6 (BCL6 transcription repressor): located in, IEA; ISS; ISS PMID:10898795; ISS PMID:9632807
- BDNF (brain derived neurotrophic factor): located in, IDA (part of preoptic area) PMID:19046370
- BTG1 (BTG anti-proliferation factor 1): is active in, IBA | located in, ISS
- CBFA2T3 (CBFA2/RUNX1 translocation partner 3): is active in, IBA; IEA; ISS | located in, IEA
- CCNA2 (cyclin A2): is active in, IBA | located in, EXP PMID:8282760; IEA; ISS
- CEBPA (CCAAT/enhancer binding protein alpha): is active in, IBA | located in, IDA (part of liver) PMID:24418194; IEA
- CEBPB (CCAAT/enhancer binding protein beta): is active in, IBA | located in, IDA PMID:10409760; IDA PMID:18195047; IEA
- CELF2 (CUGBP Elav-like family member 2): is active in, IBA | located in, IDA PMID:15226369; EXP PMID:15830352; IEA
- CENPA (centromere protein A): located in, EXP PMID:14563550; IEA
- CENPS (centromere protein S): located in, EXP PMID:19620631; IEA
- CENPT (centromere protein T): located in, EXP PMID:19070575; IEA
- CENPW (centromere protein W): located in, EXP PMID:19070575; IEA
- CENPX (centromere protein X): located in, EXP PMID:19620631; IEA
- CFL2 (cofilin 2): located in, TAS PMID:12603322
- CHD1 (chromodomain helicase DNA binding protein 1Z): is active in, IBA | located in, EXP PMID:19625449; IEA
- CRYAA (crystallin alpha A): is active in, IBA | located in, IEA; ISS; ISS PMID:15135047
- CTCF (CCCTC-binding factor): is active in, IBA | located in, EXP PMID:8246978; IEA
- CUL4A (cullin 4A): is active in, IBA; IEA
- DDX11 (DEAD/H-box helicase 11): colocalizes with, IEA | is active in, IBA
- DNMT3A (DNA methyltransferase 3 alpha): is active in, IBA | located in, IEA; ISS; ISS PMID:12138111
- EGR1 (early growth response 1): is active in, IBA | located in, ISS; IEA; ISA PMID:9501495
- ESR1 (estrogen receptor 1): is active in, IBA | located in, IDA (part of left ovary; part of germinal epithelium of ovary; part of primordial ovarian follicle; part of granulosa cell layer; part of right ovary) PMID:24704443; IDA PMID:8832390; IEA; ISS
- FAM53A (family with sequence similarity 53 member A): is active in, IBA | located in, IDA PMID:11984880; IEA
- FANCM (Fanconi anemia complementation group M): located in, EXP PMID:19465393; IEA
- FGF2 (fibroblast growth factor 2): is active in, IBA | located in, IDA (part of hypoblast (generic); part of blastocele) PMID:7748784; IDA (part of podocyte) PMID:8200474; IDA (part of basilar papilla) PMID:8789806; ISS; 1 more
- GAPDH (glyceraldehyde-3-phosphate dehydrogenase): located in, ISS; IEA | part of, IEA
- GATA4 (GATA binding protein 4): is active in, IBA | located in, IDA PMID:23510478; IEA; ISS
- GATA5 (GATA binding protein 5): is active in, IBA | located in, IMP PMID:15329343; IEA
- GSN (gelsolin): colocalizes with, IEA
- H1-0 (H1.0 H5 linker histone): located in, IDA (part of nucleate erythrocyte) PMID:8500553; IEA | is active in, IBA
- H2AFYMACROH2A1 (macroH2A.1 histone): is active in, ISS; IBA | located in, ISS; IEA
- HDAC1 (histone deacetylase 1): located in, TAS PMID:12711221; ISS; IEA
- HDAC2 (histone deacetylase 2): located in, TAS PMID:12711221; IEA; ISS
- HDAC3 (histone deacetylase 3): located in, TAS PMID:12711221; IEA; ISS
- HHEX (hematopoietically expressed homeobox): located in, IC PMID:1360645; IEA; ISS
- HIF1AN (hypoxia inducible factor 1 alpha subunit inhibitor): colocalizes with, IEA | is active in, IBA | located in, IEA
- HINTLA10 (HINT like A10): is active in, IBA | located in, IDA PMID:11029061
- HMGB2 (high mobility group box 2): is active in, IBA | located in, EXP PMID:14672558; IEA; ISS
- HMX1 (H6 family homeobox 1): is active in, IBA | located in, IC PMID:11060230; IEA
- HNF4A (hepatocyte nuclear factor 4 alpha): is active in, IBA | located in, IDA (part of liver) PMID:24418194; IEA
- HSF1 (heat shock transcription factor 1): is active in, IBA | located in, IDA (part of eye; part of brain; part of erythrocyte; part of lung; part of heart) PMID:10504401; IDA (part of pineal body) PMID:21383147; IEA; ISS
- HSF2 (heat shock transcription factor 2): is active in, IBA | located in, IDA (part of eye; part of brain; part of lung; part of heart; part of liver) PMID:10504401; IDA (part of pineal body) PMID:21383147; IEA
- HSF3 (heat shock factor protein 3): is active in, IBA | located in, IDA (part of eye; part of brain; part of erythrocyte; part of lung; part of heart) PMID:10504401; IDA (part of pineal body) PMID:21383147; IEA
- HSP90AA1 (heat shock protein 90 alpha family class A member 1): is active in, IBA | located in, IDA (part of hepatocyte; part of vein endothelial cell; part of hepatic sinusoid; part of coronary capillary; part of kidney blood vessel) PMID:19735020; IDA PMID:8832390
- HSPA2 (heat shock protein family A (Hsp70) member 2): is active in, IBA | located in, IDA PMID:19494050; IDA (part of oviduct; exists during cellular response to progesterone stimulus; part of signaling receptor complex) PMID:2779568; IEA
- HSPA8 (heat shock protein family A (Hsp70) member 8): is active in, IBA | located in, IMP PMID:21707973; IEA
- HSPB1 (heat shock protein family B (small) member 1): is active in, IBA | located in, TAS PMID:12603322; IEA; ISS; ISS PMID:15135047
- IGF2BP1 (insulin like growth factor 2 mRNA binding protein 1): is active in, IBA | located in, IDA PMID:16306994; IEA
- IKZF1 (IKAROS family zinc finger 1): located in, IDA PMID:20602434; IEA; ISS
- INCENP (inner centromere protein): is active in, IBA | located in, EXP PMID:8408220; IEA
- IRF7 (interferon regulatory factor 7): is active in, IBA | located in, IEA; ISS | part of, IEA
- ISL1 (ISL LIM homeobox 1): is active in, IBA | located in, IDA (part of vestibulocochlear nerve; part of ear hair cell; part of basilar papilla; part of macula of utricle of membranous labyrinth) PMID:17534940; IDA PMID:23510478; ISS; IEA
- JUN (Jun proto-oncogene, AP-1 transcription factor subunit): located in, IDA PMID:14610205; IDA PMID:16203997; IEA
- KHSRP (KH-type splicing regulatory protein): is active in, IBA | located in, IDA PMID:11781334; IEA
- KLHL22 (kelch like family member 22): colocalizes with, IBA; IEA | located in, IEA
- LHX1 (LIM homeobox 1): is active in, IBA | located in, IDA PMID:12490201; IEA; ISS
- MAFK (MAF bZIP transcription factor K): is active in, IBA | located in, EXP PMID:8361754; IEA
- MCM3 (minichromosome maintenance complex component 3): is active in, IBA | located in, IC PMID:17470552; IEA; ISS
- MCM8 (minichromosome maintenance 8 homologous recombination repair factor): is active in, IBA | located in, IDA PMID:22771115; IEA
- MCM9 (minichromosome maintenance 9 homologous recombination repair factor): is active in, IBA | located in, IDA PMID:22771115; IEA
- MSL2 (MSL complex subunit 2): is active in, IEA | located in, ISS; IEA
- MUSTN1 (musculoskeletal, embryonic nuclear protein 1): located in, IDA PMID:23528857; IEA
- MYD88 (MYD88 innate immune signal transduction adaptor): located in, IDA PMID:18582498; IEA
- MYH9 (myosin, heavy chain 9, non-muscle): located in, IEA; ISS PMID:1912569
- NAIF1 (nuclear apoptosis inducing factor 1): is active in, IBA | located in, IEA; ISS PMID:16378748
- NANOG (Nanog homeobox): is active in, IBA | located in, IDA (part of inner cell mass derived epiblast) PMID:25846318; IEA
- NFE2L1 (nuclear factor, erythroid 2 like 1): is active in, IBA | located in, ISS; IEA; ISS PMID:24448410; ISS PMID:29149604
- NFIL3 (nuclear factor, interleukin 3 regulated): is active in, IBA | located in, EXP PMID:15182670; IEA
- NKX2-5 (NK2 homeobox 5): is active in, IBA | located in, IDA PMID:23510478; ISS; IEA
- NR2F2 (nuclear receptor subfamily 2 group F member 2): is active in, IBA | located in, IDA (part of spinal cord) PMID:8119130; IEA
- NR3C1 (nuclear receptor subfamily 3 group C member 1): is active in, IBA | located in, IDA (part of pituitary gland cell) PMID:15070856; IDA (part of pectoralis major) PMID:25239533; IEA
- OLIG2 (oligodendrocyte lineage transcription factor 2): is active in, IBA | located in, IDA (part of inner plexiform layer of retina; part of ganglionic layer of retina) PMID:22973454; IEA
- PARG (poly(ADP-ribose) glycohydrolase): is active in, IBA | part of, IEA
- PCNA (proliferating cell nuclear antigen): located in, IDA (part of ear vesicle; part of basilar papilla) PMID:17534940; IEA; ISS
- PDCD4 (programmed cell death 4): is active in, IBA | located in, IMP PMID:15334056; IEA; ISS
- PGR (progesterone receptor): is active in, IBA | located in, IDA PMID:11599567; IDA (part of oviduct; exists during cellular response to progesterone stimulus; part of signaling receptor complex) PMID:2779568; IDA (part of oviduct epithelium; part of oviduct smooth muscle; part of stromal cell of ovary) PMID:8300755; IEA
- Pou5f3 (POU domain class 5 transcription factor 3): located in, IDA (part of inner cell mass derived epiblast; part of hypoblast (generic); part of neural tube) PMID:25846318; IEA
- PPP2CB (protein phosphatase 2 catalytic subunit beta): is active in, ISS | located in, ISS; IEA
- PROX1 (prospero homeobox 1): is active in, IBA | located in, IDA PMID:11850194; IDA (part of dermatome) PMID:15624319; IDA (part of outer plexiform layer of retina; part of inner nuclear layer of retina) PMID:21676907; IEA
- PSIP1 (PC4 and SFRS1 interacting protein 1): is active in, IBA | located in, IDA PMID:10752956; IEA; ISS
- PSMA1 (proteasome subunit alpha 1): is active in, IBA; IEA | located in, IEA; ISS
- PSMB5 (proteasome subunit beta 5): is active in, IEA; IBA | located in, IEA; ISS
- QKI (QKI, KH domain containing RNA binding): is active in, IBA; IEA | located in, ISS; IEA | part of, IEA
- REL (REL proto-oncogene, NF-kB subunit): is active in, IBA | located in, IEA | part of, IEA
- RERE (arginine-glutamic acid dipeptide repeats): is active in, IBA | located in, IEA | part of, IEA
- RNASE6 (ribonuclease A family member k6): is active in, ISS | located in, ISS; IEA
- SKI (SKI proto-oncogene): located in, IDA PMID:9927733; IEA | is active in, IBA
- SKIL (SKI like proto-oncogene): is active in, IBA | located in, IDA PMID:9927733; IEA
- SMAD3 (SMAD family member 3): located in, IDA (part of oocyte) PMID:21308853; ISS; IEA
- SMAD5 (SMAD family member 5): located in, IDA (part of scala media; part of auditory hair cell; part of scala media; part of auditory epithelial supporting cell) PMID:20071511; IDA (part of oocyte) PMID:21308853; IEA
- SMAD6 (SMAD family member 6): located in, IDA (part of lens fiber cell) PMID:17592637; IEA; ISS
- SMAD7 (SMAD family member 7): located in, IDA (part of lens fiber cell) PMID:17592637; IEA
- SOX14 (SRY-box 14): is active in, IBA | located in, IC PMID:10473124; IEA
- SOX2 (SRY-box 2): is active in, IBA | located in, IDA (part of ear vesicle; part of basilar papilla; part of crista of ampulla of posterior semicircular duct of membranous laybrinth; part of crista of ampulla of lateral semicircular duct of membranous laybrinth; part of macula of utricle of membranous labyrinth) PMID:17534940; IDA (part of inner plexiform layer of retina) PMID:22973454; IDA PMID:7628452; IEA
- SOX21 (SRY-box 21): is active in, IBA | located in, IC PMID:10473124; IEA
- SOX9 (SRY-box 9): is active in, IBA | located in, IDA PMID:16005453; IDA (part of inner plexiform layer of retina; part of ganglionic layer of retina) PMID:22973454; IDA (part of neural tube) PMID:23382206; IEA
- SRC (SRC proto-oncogene, non-receptor tyrosine kinase): located in, IDA PMID:8550628; IEA
- STUB1 (STIP1 homology and U-box containing protein 1): is active in, IEA | located in, IEA; ISS
- SUV39H2 (suppressor of variegation 3-9 homolog 2): is active in, IBA; IEA | located in, IEA; ISS
- TBX20 (T-box 20): is active in, IBA | located in, IDA (part of endocardial cushion) PMID:17064679; IEA
- TBX5 (T-box 5): is active in, IBA | located in, IDA PMID:15302601; IDA (part of mesenchymal stem cell; part of forelimb mesenchyme; part of epicardium) PMID:16880269; IDA PMID:18160705; IEA; 1 more
- TEF (TEF, PAR bZIP transcription factor): is active in, IBA | located in, IC PMID:1922023; IEA
- TENM1 (teneurin transmembrane protein 1): located in, IDA PMID:15777793; IDA PMID:18366734; IEA
- TENM2 (teneurin transmembrane protein 2): located in, IDA PMID:12783990
- TESC (tescalcin): is active in, IBA | located in, IDA PMID:19345287; IEA
- TGIF1 (TGFB induced factor homeobox 1): is active in, IBA | located in, IC PMID:7667102; IEA
- THRA (thyroid hormone receptor alpha): is active in, IBA | located in, IDA (part of chondrocyte) PMID:19170125; IEA
- THRB (thyroid hormone receptor beta): is active in, IBA | located in, IDA (part of chondrocyte) PMID:19170125; IEA
- TOP2A (topoisomerase (DNA) II alpha): is active in, IBA | located in, IDA PMID:2985625; IEA; ISS
- TOP2B (topoisomerase (DNA) II beta): is active in, IBA | located in, IDA PMID:11453553; IEA
- TP53 (tumor protein p53): is active in, IBA | located in, IDA PMID:21110861; IEA
- TRMT1L (tRNA methyltransferase 1 like): is active in, IBA; IEA
- USP47 (ubiquitin specific peptidase 47): is active in, IBA; IEA
- UVSSA (UV stimulated scaffold protein A): is active in, ISS
- VDR (vitamin D (1,25- dihydroxyvitamin D3) receptor): is active in, IBA | located in, TAS PMID:15272054; IDA PMID:17156784; IEA; ISS
- VWA9 (von Willebrand factor A domain containing 9): is active in, IEA | located in, ISS; IEA
- YARS (tyrosyl-tRNA synthetase): is active in, IEA | located in, IEA; ISS
- ZEB1 (zinc finger E-box binding homeobox 1): is active in, IBA | located in, EXP PMID:7904558; IEA; ISS

Genes annotated directly: is active in, IBA | located in, IEA; ISS (87):
ETS1, HABP4, ING4, DDB1, ZBTB14, TSN, LDB2, RAG1, PDS5A, SRF, GLI3, SGF29, CENPQ, DDX42, YBX1, RACK1, RNF20, SMYD4, CHAF1B, PRKDC, SMC5, NUDT16L1, PARK7, MTPN, DBR1,
CRBN, DDB2, ADRM1, SOX10, GLI1, GATA3, SIX3, IRF1, UBLCP1, PER2, ADPRHL2, HP1BP3, GTDC1, RIF1, ANXA1, GATA6, CCDC174, MASTL, DUSP4, TBXT, MVP, TAL1, HOXD13, TDRD3, UFSP2,
RAD54L, CHAF1A, FBXO18, MSH6, KLHL15, ANP32E, PDS5B, UBXN2B, RGN, JMJD6, SMYD2, GLI2, CRY2, NFIB, NCBP3, STK11, UFM1, EYA3, METTL16, FOXP1, KHDRBS1, N4BP1, VSX1, EYA4, NFKB1,
DTL, HIF1A, ABRAXAS1, BRD7, RELA, TBX3, MYOG, LIN28A, RBBP4, FEM1B, AXIN1, CRY1

Genes annotated directly: is active in, IBA | located in, IEA (1429):
A0A1D5P264, A0A8V0WZZ8, A0A8V0X0F5, A0A8V0X0V1, A0A8V0X2U4, A0A8V0X3C2, A0A8V0X3Z2, A0A8V0X4E8, A0A8V0X551, A0A8V0X683, A0A8V0X735, A0A8V0X7S8, A0A8V0X7W3, A0A8V0X880, A0A8V0X8N2, A0A8V0X9L6, A0A8V0XAB0, A0A8V0XBV1, A0A8V0XD43, A0A8V0XHL7, A0A8V0XME4, A0A8V0XN14, A0A8V0XUJ3, A0A8V0XVE9, A0A8V0XWH3,
A0A8V0XX09, A0A8V0XXN0, A0A8V0XXN4, A0A8V0XY91, A0A8V0XZB1, A0A8V0YA64, A0A8V0YA73, A0A8V0YDA5, A0A8V0YE59, A0A8V0YF45, A0A8V0YFC0, A0A8V0YH91, A0A8V0YHD2, A0A8V0YIC8, A0A8V0YKD7, A0A8V0YLZ9, A0A8V0YMX5, A0A8V0YNT0, A0A8V0YP06, A0A8V0YP46, A0A8V0YT17, A0A8V0YVZ5, A0A8V0YYM3, A0A8V0YYW8, A0A8V0Z636,
A0A8V0Z7E0, A0A8V0ZAS3, A0A8V0ZEX7, A0A8V0ZF08, A0A8V0ZIL0, A0A8V0ZNW6, A0A8V0ZR07, A0A8V0ZS31, A0A8V0ZSY5, A0A8V0ZUP5, A0A8V0ZUX2, A0A8V0ZVE5, A0A8V0ZWL3, A0A8V0ZYL9, A0A8V1A1Q0, A0A8V1A7R6, A0A8V1A7U3, A0A8V1A872, A0A8V1AAM1, A0A8V1ADL2, A0A8V1ADP3, A0A8V1ADS8, A0A8V1AGZ7, A0A8V1ANK8, A1CF,
ABRAXAS2, ADAT2, ADI1, ADK, ADNP, AEN, AGO1, AGO2, AGO4, AHNAK2, AHR1A, AHR1B, AHR2, AHRR, AICDA, AK9, AKAP8, AKAP8L, ALKBH1, ALKBH8, ALPK3, ALX1, ALYREF, AMMECR1, ANXA7,
APBB1, API5, APLF, AR, ARID3A, ARID4B, ARID5A, ARID5B, ARNT, ARNT2, ARNTL, ARNTL2, ARVCF, ARX, ASF1A, ATAD2, ATAD2B, ATAD5, ATF2, ATF4, ATF6B, ATF7, ATM, ATN1, ATOH1,
ATOH8, ATRX, ATXN1, ATXN1L, ATXN7, AURKB, AXIN2, BACH1, BACH2, BAG3, BAG4, BAG5, BARHL1, BARHL2, BATF, BATF3, BAZ2A, BAZ2B, BBX, BCL11A, BCL11B, BCOR, BCORL1, BEND6, BHLHA15,
BHLHE22, BHLHE40, BHLHE41, BIRC2, BIRC8, BLM, BMP2K, BNC1, BRAT1, BRCA2, BRD1, BRD2, BRD3, BRD4, BRD9, BRF1, BRF2, BRPF1, BRPF3, BRWD1, C11orf54, C23H1ORF109, CABIN1, CACYBP, CAMK4,
CAMTA1, CAND2, CARD8, CBFA2T2, CCNB3, CCNC, CCND3, CCNDBP1, CCNF, CCNH, CCNK, CCNL1, CCNL2, CCNT1, CCNT2, CDC25A, CDC2L1, CDC6, CDCA2, CDCA7, CDCA7L, CDK10, CDK14, CDK19, CDK2,
CDK2AP2, CDK6, CDK7, CDK8, CDKL2, CDKN1A, CDKN1B, CDKN1C, CDKN2B, CDT1, CDX1, CDX2, CDX4A, CDYL, CDYL2, CEBPD, CEBPZ, CELF1, CELF3, CELF4, CELF5, CELF6, CENPF, CENPH, CENPP,
CENPU, CERKL, CGAS, CGGBP1, CHCHD2, CHD1L, CHD1W, CHD2, CHD4, CHD5, CHD6, CHFR, CHOX-7, CHRAC1, CHTF18, CIPC, CIR1, CITED4, CIZ1, CLK1, CLK3, CLK4, CLP1, CLU, CMPK1,
CMTR1, COQ7, CPEB2, CPEB3, CPEB4, CRAMP1, CREB3L1, CREB3L3, CREB3L4, CREBL2, CRX, CRYAB, CSNK2A2, CSRNP1, CSRNP2, CSRP3, CTBP1, CTBP2, CTNNB1, CTNND1, CUL3, CUX1, CUX2, CXXC5, DACH1,
DACH2, DCAF1, DCAF7, DCLK3, DCLRE1A, DCLRE1B, DCLRE1C, DCPS, DCUN1D3, DCUN1D5, DDX17, DDX19, DDX25, DDX31, DDX5, DEAF1, DEPDC1, DHX36, DIDO1, DLGAP5, DLX2, DLX5, DLX6, DMBX1, DMRT1,
DMRT2, DMRTA2, DMRTB1, DMTF1, DNAJC8, DNAJC9, DNASE1L3, DND1, DNMT3B, DNTTIP1, DONSON, DOT1L, DTWD1, DUSP1, DUSP12, DUSP16, DUSP5, DYRK1A, DYRK3, E4F1, EAPP, EBF2, ECD, ECPAS, ECT2,
EDF1, EEF1E1, EGLN1, EGLN3, EGR3, EGR4, EHMT1, EIF1AD, EIF4ENIF1, EIF6, ELF1, ELF2, ELF3, ELF5, ELK4, EN1, EN2, EOMES, ERCC6, ERG, ESCO1, ESCO2, ESPL1, ESR2, ESRRG,
ETS2, ETV3, ETV3L, ETV4, ETV5, ETV7, EVX1, EVX2, EWSR1, EXO1, EYA2, EZH1, F1P5G5, FABP4, FAF1, FAM120B, FAM179B, FAM193B, FAM212A, FAM53B, FAM83G, FAN1, FANCD2, FANCL, FBXL21,
FBXO38, FBXO5, FBXW11, FEN1, FERD3L, FEV, FEZF1, FEZF2, FGF1, FGF12, FGF13, FHL2, FIGNL1, FLI1, FLII, FMN1, FMR1, FOS, FOSL2, FOXA1, FOXA2, FOXB1, FOXD1, FOXD3, FOXE1,
FOXE3, FOXG1, FOXI1, FOXJ1, FOXJ2, FOXK1, FOXK2, FOXL1, FOXM1, FOXN1, FOXN2, FOXN4, FOXO1, FOXO4, FOXO6, FOXP4, FOXQ1, FSBP, FTO, FUBP1, FUBP3, FXR1, G2E3, GABPB1, GABPB2,
GATA2, GATAD1, GBX1, GBX2, GCHFR, GCM1, GCM2, GFI1, GGNBP2, GLIS1, GLIS2, GLIS3, GMEB1, GMEB2, GMNC, GMNN, GNOT2, GON4L, GPBP1, GPBP1L1, GPX4, GRHL1, GRHL2, GRHL3, GSC,
GSC2, GSG2, GSX1, GTF2I, GTF2IRD1, GTF3A, GTF3C1, GTF3C2, GTF3C3, H1-01, H1-010, H1-03, H1-1L, H1-1R, H2A2BL, H2AC39, H2AFB2, H2AX, H2AZ1, H2AZ2, H2B-I, H2B-VII, H2BC35, H2BC38, H2BK1,
H3-3A, H3-3B, H4C37, H4C38, HAND1, HAND2, HBP1, HDGFRP2, HES1, HES5B, HES6, HESC, HESX1, HEY1, HEYL, HIC1, HIC2, HINFP, HIPK2, HIPK3, HIST1H2B5L, HIVEP1, HIVEP2, HIVEP3, HLF,
HMGA1, HMGA2, HMGB1, HMGN2P46, HMGN4, HMGN5, HMX2, HMX3, HN1, HNF1A, HNF1B, HNF4beta, HNF4G, HNRNPA0, HNRNPLL, HNRNPM, HNRNPU, HNRNPUL1, HOXA1, HOXA10, HOXA11, HOXA13, HOXA2, HOXA3, HOXA5,
HOXA6, HOXA7, HOXA9, HOXB1, HOXB13, HOXB2, HOXB3, HOXB6, HOXB7, HOXB9, HOXC10, HOXC11, HOXC13, HOXC8, HOXC9, HOXD10, HOXD11, HOXD3, HOXD8, HOXD9, HPF1, HSBP1, HSF4, HSFX6, HSPA4L,
HSPA5, HSPB7, HSPB8, HSPH1, ICK, ID2, ID3, IFI35, IFRD1, IGF2BP2, IGF2BP3, IGHMBP2, IKBKG, INCENPL, ING1, ING3, INKA2, INO80D, INPP5E, INSM2, IP6K1, IP6K2, IP6K3, IPO5, IPPK,
IRF11, IRF2BP2, IRF2BPL, IRF4, IRF5, IRF6, IRX1, IRX2, IRX4, IRX6, ISG20L2, ISL2, ISX, ITPKC, JADE1, JARID2, JAZF1, JMJD8, JUP, KAT6A, KAT6B, KDM1A, KDM2A, KDM2B, KDM4A,
KDM4B, KDM4C, KDM5A, KDM5B, KDM7A, KDM8, KIF18A, KIF20B, KIF23, KIN, KLF10, KLF11, KLF12, KLF5, KLF5L, KLF7, KLF8, KLF9, KLHL31, KMT5A, KMT5B, KPNA2, KPNA4, KPNA7, L3MBTL1,
L3MBTL2, L3MBTL4, LANCL2, LARP6, LARP6L, LAS1L, LATS2, LBH, LBX1, LBX2, LCORL, LGALS3, LHX2, LHX3, LHX4, LHX5, LHX6, LHX8, LHX9, LIG1, LIG3, LIMD1, LMCD1, LMX1A, LMX1B,
LOC100857637, LOC100858505, LOC101747443, LOC101748192, LOC101748352, LOC101748577, LOC101748650, LOC101748706, LOC101749138, LOC101749377, LOC101750514, LOC101750560, LOC107048990, LOC107049095, LOC107049543, LOC107050177, LOC107050199, LOC107050721, LOC107051255, LOC107051857, LOC107052490, LOC107055444, LOC107056377, LOC112530081, LOC112530140,
LOC112531026, LOC112531056, LOC112531072, LOC112531075, LOC112532818, LOC112532885, LOC121106919, LOC121107540, LOC121107541, LOC121107767, LOC121107768, LOC121107769, LOC121107783, LOC121108662, LOC121108664, LOC121108665, LOC121112239, LOC419888, LOC424577, LOC426385, LOC426821, LOC427656, LOC428250, LOC769660, LOC769884,
LOC777082, LPXN, LRPPRC, MACROH2A2, MAD2L1BP, MAEA, MAEL, MAF, MAF1, MAFA, MAFB, MAFF, MAFG, MAPK14, MAPK15, MAPK3, MAPK4, MAPKAPK2, MAPKAPK5, MATR3, MAZ, MBD4, MBD5, MCIDAS, MCM2,
MCM3AP, MCM4, MCM6, MDFIC, MDN1, MECOM, MEF2A, MEF2B, MEF2C, MEF2D, MEIG1, MEIOC, MEIS1, MEIS2, MEOX2, MESP1, MESP2, METTL18, METTL22, METTL23, METTL3, MGA, MID1IP1, MIS18A, MITF,
MIXL1, MKI67, MKKS, MKL1, MKL2, MKX, MLLT10, MLLT6, MNT, MNX1, MOB2, MOK, MORC1, MORC4, MPHOSPH8, MPLKIP, MSC, MSGN1, MSH2, MSH3, MSRB1, MSX2, MTDH, MTF2, MTOR,
MTUS1, MUTYH, MXD1, MXD3, MXD4, MXI1, MYB, MYBL1, MYBL2, MYC, MYCBP, MYCBP2, MYCL, MYCN, MYEF2, MYF6, MYG1, MYNN, MYOCD, MYOD1, MYRF, MYT1, NAA40, NAB1, NAB2,
NAP1L1, NAP1L4, NCAPH2, NCOA2, NCOA3, NCOA7, NEIL1, NEIL2, NEIL3, NEK7, NEPRO, NEUROD1, NEUROD2, NEUROD4, NEUROD6, NEUROG2, NEXMIF, NFAT5, NFATC1, NFATC2, NFATC3, NFE2L2, NFIA, NFIC, NFIX,
NFKB2, NFKBIZ, NFS1, NFX1, NFXL1, NHLH1, NHLH2, NHLRC1, NKX1-2, NKX2-2, NKX2-3, NKX2-4, NKX2-6, NKX2-8, NKX3-1, NKX3-2, NKX6-2, NKX6-3, NLK, NLRC5, NMD3, NMRAL1, NOBOX, NOL9, NONO,
NOTO, NPAS3, NPAS4, NPAT, NR0B2, NR1D1, NR1D2, NR1H3, NR1I3, NR2E1, NR2F1, NR2F6, NR4A1, NR4A3, NR6A1, NRIP1, NSD1, NSMCE1, NSMCE2, NSMCE4A, NSUN2, NTAN1, NTHL1, NUDT5, NUFIP1,
NVL, NXF1, NXN, OGG1, OIP5, OLIG3, ONECUT1, ONECUT2, OSR1, OSR2, OTUD7A, OTUD7B, OTX1, OTX2, OVOL3, OZFL1, P02263, P09987, P30373, P35062, P79775, PABPC4, PANK2, PANK3, PAPOLB,
PAPOLG, PARN, PARP11, PARP12, PARP9, PASK, PATL2, PAWR, PAX1, PAX2, PAX5, PAX6, PAX7, PAXBP1, PAXIP1, PBX4, PBXIP1, PCBP2, PCIF1, PCLAF, PDCD5, PDIK1L, PER3, PHAX, PHC1,
PHC2, PHC3, PHF10, PHF11, PHF12, PHF13, PHF14, PHF19, PHF3, PHF6, PHIP, PHOX2B, PITX2, PIWIL1, PKNOX1, PKNOX2, PKP1, PKP2, PKP3, PLAG1, PLAGL1, PLAGL2, PLK1, PLK3, PMS1,
POGZ, POLB, POLE4, POLK, POLL, PPARA, PPARG, PPARGC1B, PPIA, PPIL4, PPM1E, PPP1CA, PPP1CB, PPP1CC, PPP1R13B, PPP2R5D, PPP4R2, PPRC1, PRCC, PRDM1, PRDM12, PRDM13, PRDM14, PRDM15, PRDM16,
PRDM2, PRDM5, PRDM6, PRICKLE1, PRKAG1, PRKCA, PRMT3, PRMT5, PROX2, PRRX1, PRRX2, PSME3IP1, PSMG2, PTBP1, PTBP2, PTBP3, PTEN, PTF1A, PTMA, PTP4A3, PTPA, PTPN13, PTPN22, PTTG1IP, PTTG2,
PURA, PURG, PUS1, PUS10, PUS3, PUS7, PWP1, PWWP2B, RABL6, RACGAP1, RAD17, RAD18, RAD52, RAD54L2, RAI1, RANGAP1, RARA, RARB, RASSF1, RASSF2, RASSF5, RAX2, RBFOX1, RBFOX2, RBFOX3,
RBM10, RBM11, RBM15, RBM38, RBM46, RBM47, RBM6, RBM7, RBPJ, RBPJL, RCAN1, RCHY1, RECQL5, REST, REV3L, REXO1, REXO4, RFC1, RFC2, RFC3, RFC4, RFC5, RFX2, RFX4, RFX5,
RFX6, RFX8, RFXANK, RFXAP, RGCC, RGS22, RGS7BP, RIPPLY1, RIPPLY2, RIPPLY3, RLF, RLIM, RMND5A, RNF165, RNF168, RNF169, RNF25, RNF6, RNF8, RORB, RORBL, RORC, RP1-27O5.3, RPAP2, RPS27A,
RRAGD, RREB1, RRP1B, RSBN1, RSRC1, RTCB, RTEL1, RUNX1, RUNX2, RUNX3, RX2, RXRA, RXRG, S100A6, S100B, SAFB, SAFB2, SALL1, SALL3, SAMD11, SAMD7, SAMSN1, SAP30BP, SARNP, SASH3,
SATB1, SCAF4, SCAF8, SCMH1, SCML4, SCX, SENP6, SENP7, SERBP1, SERGEF, SERTAD2, SETD2, SETD4, SETD7, SETDB1, SETDB2, SF3B3, SFMBT1, SFPQ, SGK1, SH3BGRL2, SHLD2, SHOX, SIM1, SIRT1,
SIRT2, SIRT5, SIX5, SKOR1, SLF1, SLTM, SMARCA2, SMARCA4, SMARCA5, SMARCAD1, SMARCB1, SMC1B, SMC4, SMC6, SMG1, SMNDC1, SMYD3, SNAI2, SNRNP200, SOBP, SOHO1, SORBS1, SOX1, SOX11, SOX12,
SOX17, SOX3, SOX30, SOX5, SOX6, SOX7, SOX8, SP3, SP4, SP8, SPATA5L1, SPDEF, SPOP, SPOPL, SPRTN, SRA1, SREBF1, SREBF2, SRPK1, SRPK2, SRRM4, SS18, SS18L1, SSB, SSBP2,
SSBP3, STAG2, STAG3, STAT1, STAT5A, STK17A, STOX1, STRA8, SUB1, SUMO2, SWAP70, SYAP1, TADA2A, TADA2B, TAF15, TAL2, TBR1, TBX1, TBX15, TBX18, TBX19, TBX2, TBX21, TBX22, TBX6,
TC2N, TCEA3, TCEANC, TCEANC2, TCERG1, TCF20, TCF24, TCFL5, TCIM, TDP1, TDRD9, TDRP, TESMIN, TET1, TET2, TET3, TEX10, TEX264, TFAP2C, TFAP2D, TFAP4, TFCP2, TFCP2L1, TFEB, TFEC,
TGIF2, TGS1, THAP5, THEMIS, THRSP, THYN1, TICRR, TIGD5, TIPARP, TLE1, TLK1, TLK2, TLX1, TLX2, TLX3, TMEM250, TNFAIP3, TNKS, TNKS1BP1, TNKS2, TOP3B, TOX, TOX2, TOX3, TP53BP1,
TP53BP2, TP53INP1, TP53INP2, TP73, TRAF7, TRIB1, TRIM24, TRIM33, TRIM66, TRIP13, TRIP4, TRMT10A, TRMT6, TRMT61A, TRNAU1AP, TRNP1, TSC22D4, TSHZ1, TSHZ3, TSNAX, TTBK2, TTF2, TWIST1, U2SURP, UACA,
UBA52, UBAP2, UBAP2L2, UBE2E1, UBE2E3, UBE2V1, UBE2Z, UBN1, UBOX5, UBR5, UBTF, UBXN2A, UBXN7, UHMK1, UNG, URI1, USB1, USF3, USP1, USP22, USP25, USP28, USP37, USP39, USP4,
VAX1, VCP, VENTX, VEZF1, VGLL1, VGLL2, VGLL3, VRK1, VRK2, WAC, WBP2, WDR20, WDR4, WDR76, WDYHV1, WEE2, WHSC1, WHSC1L1, WIZ, WRN, WRNIP1, WT1, XBP1, XNDC1N, XPC,
XPO1, XPO5, XRN2, YAF2, YEATS2, YEATS4, YLPM1, ZBED1, ZBTB10, ZBTB17, ZBTB18, ZBTB21, ZBTB32, ZBTB33, ZBTB37, ZBTB38, ZBTB39, ZBTB40, ZBTB41, ZBTB42, ZBTB43, ZBTB45, ZBTB46, ZBTB47, ZBTB48,
ZBTB49, ZBTB5, ZBTB7B, ZBTB7C, ZBTB8A, ZBTB8AL, ZC3H12A, ZC3H3, ZC3HC1, ZC4H2, ZEB2, ZFAT, ZFC3H1, ZFHX3, ZFHX4, ZFP64, ZFPM1, ZFPM2, ZFX, ZGPAT, ZGRF1, ZHX2, ZIC1, ZIC2, ZIC3,
ZIC4, ZIC5, ZKSCAN7, ZMYND8, ZNF142, ZNF148, ZNF207, ZNF212, ZNF236, ZNF280D, ZNF292, ZNF319, ZNF326, ZNF330, ZNF335, ZNF341, ZNF362, ZNF366, ZNF367, ZNF385A, ZNF385B, ZNF385D, ZNF395, ZNF407, ZNF410,
ZNF423, ZNF438, ZNF451, ZNF462, ZNF503, ZNF516, ZNF536, ZNF609, ZNF624, ZNF644, ZNF648, ZNF654, ZNF703, ZNF71, ZNF711, ZNF750, ZNF76, ZNF767, ZNF770, ZNF7L, ZNF804A, ZNFB3, ZNFY1, ZNFY2, ZNFY4,
ZPR1, ZRANB1, ZUFSP, ZXDC

Genes annotated directly: is active in, IBA (421):
A0A1L1RJ75 A0A8V0WZT7 A0A8V0X0T8 A0A8V0X3L5 A0A8V0X3V8 A0A8V0X5S1 A0A8V0X5W2 A0A8V0X5X3 A0A8V0X7E2 A0A8V0XFM8 A0A8V0XJS9 A0A8V0XKH9 A0A8V0XL70 A0A8V0XQE2 A0A8V0XQP6 A0A8V0XUF9 A0A8V0XUL5 A0A8V0XV20 A0A8V0XWL4 A0A8V0XWX5 A0A8V0XX19 A0A8V0XZW9 A0A8V0Y2Y9 A0A8V0Y350 A0A8V0YUR1
A0A8V0YYC6 A0A8V0Z6I0 A0A8V0ZJ27 A0A8V1A2P9 A0A8V1A2Q4 A0A8V1A3P1 A0A8V1A8S5 A0A8V1AA19 A0A8V1ABE8 A0A8V1AD49 A0A8V1AEG2 A0A8V1AGG9 A0A8V1AGV7 A0A8V1AGX9 A0A8V1ALD4 ACTR10 ACTR10L ADNP2 AGAP3 AGO3 AKT3 AKTIP AMMECR1L ANK1 ANKRD2
ANKRD39 ANKRD42 ANXA10 ANXA11 ANXA2 ANXA6 APBB2 APOBEC2 APTX ARHGEF5 ARIH1 ARPC2 ASPSCR1 ATMIN ATR BAG1 BCCIP BIRC6 BIRC7 BNC2 BNIP3 BORA BRWD3 BTG2L BTG4

GO term: nucleus
A membrane-bounded organelle of eukaryotic cells in which chromosomes are housed and replicated. In most cells, the nucleus contains all of the cell's chromosomes except the organellar chromosomes, and is the site of RNA synthesis and processing. In some species, or in specialized cell types, RNA metabolism or DNA replication may be absent.
Identifier: GO:0005634
Synonyms: cell nucleus
Parent terms: is a intracellular membrane-bounded organelle
Child terms with annotated genes: nuclear envelope (291); nuclear microtubule (1); nuclear lumen (2371); nuclear inclusion body (8); germ cell nucleus (7); pronucleus (13); nuclear protein-containing complex (993)
